# STAT3 (part 2 of 2)

Organism: Homo sapiens
Source: Harmonizome dataset MotifMap Predicted Transcription Factor Targets
Set type: transcription factor
Association: target gene-transcription factor associations predicted using known transcription factor binding site motifs
Measurement: association by computational motif search

signal transducer and activator of transcription 3 (acute-phase response factor). The protein encoded by this gene is a member of the STAT protein family. In response to cytokines and growth factors, STAT family members are phosphorylated by the receptor associated kinases, and then form homo- or heterodimers that translocate to the cell nucleus where they act as transcription activators. This protein is activated through phosphorylation in response to various cytokines and growth factors including IFNs, EGF, IL5, IL6, HGF, LIF and BMP2. This protein mediates the expression of a variety of genes in response to cell stimuli, and thus plays a key role in many cellular processes such as cell growth and apoptosis. The small GTPase Rac1 has been shown to bind and regulate the activity of this protein. PIAS3 protein is a specific inhibitor of this protein. Three alternatively spliced transcript variants encoding distinct isoforms have been described. [provided by RefSeq, Jul 2008] (NCBI Entrez Gene Database, 6774)

Genes, continued:
DBI, TDG, RAI2, SNORD116-5, FMNL2, CPD, ABCG4, MS4A8, CDH4, RAI1, FNDC3A, ADGRB2, MYL12A, CD37, GAS2L1, TMEM43, MICOS10, CCN5, WFDC5, AEN, KCNQ2, MIR4758, ZSWIM9, VCL, QTMAN,
TGIF2, FXYD3, LGALS8, MT1F, WDR20, ARAP1, PDLIM7, PALS1, LETMD1, GGA3, ANP32B, LRFN4, RGS9, TAS1R2, ATP2A1, MACF1, NR2E3, ARHGAP27, IQCJ-SCHIP1, RPL3L, CYP46A1, NUB1, HNRNPUL1, BBS1, ACAD10,
SLAMF9, IL23A, COL20A1, KCNH3, GLIS2, PTOV1, KLF17, LOC100129083, TGFA, CHRNA4, NECAB3, C2orf81, TJAP1, LINC00538, DRC4, TRIM69, EPHA10, LIPC, NDUFA7, FMOD, ATRAID, EMC8, MIR1260B, FGFR4, PCIF1,
DHRS12, TNRC18, TPST1, NSUN5, MAP1B, SAMD5, SCGB3A1, RXRG, PTPN13, MYZAP, ZNF483, CUBN, FAM168A, TSNARE1, B3GALT5, FUBP3, COMTD1, FBRS, LRP10, ZAR1, GIT1, ARHGEF40, APBB1IP, ITGA5, IRF2BP1,
BICD2, ARID5A, SETD5, TMEM178B, NISCH, CFAP52, TMEM132E, GDAP1L1, TRAPPC2L, TSR2, MIR153-1, CNN3, LINC02381, PROKR2, TBX6, SYNJ2, RBM5, SMIM3, PIGL, CMKLR1, PDE4A, GRIN2D, TRRAP, FIBP, CIMIP2C,
ALDH3B2, MAD2L1BP, DOK1, CDR1, NEK10, HES5, SLC12A5, ATP1A2, PRRT1, VAC14-AS1, SHISA9, MAPK11, SART3, UBN2, NCKAP1L, HCN3, MALT1, MADCAM1, IFT56, RARA, SPAG5-AS1, ITGAD, NSUN7, TUBA8, PCGF5,
NDST2, LCE1D, TINAGL1, USP9X, MYT1L, PROKR1, DOCK1, MIR302F, FOXE1, RHNO1, H6PD, RNF214, LINC00696, FCAMR, ICAM5, COL23A1, BLM, PALS2, AHCYL1, GPR88, CBLN1, RAB31, MYL3, GABARAPL1, RING1,
NTF4, LOC100130264, CCNE2, UBR3, TANC1, KANK1, ATP1B2, ZSCAN25, ITFG2, PITPNM1, LRTM2, EMID1, NRGN, XKR8, HNF1A, DST, HABP2, MCM2, GALNT7, ARL14, ATOH1, SHISA8, JAKMIP1, TNFAIP2, PYCR2,
DENND2A, ZBTB32, MIR193A, GUCY1B1, TBC1D17, MUS81, VGF, LTBP4, PNPLA1, C16orf90, DNASE1L1, PTPRF, PCGF3, ERC2, FUS, ATP6V0A1, PGLYRP1, OR6W1P, CIZ1, TAGLN2, LINC00670, NOS3, LIG1, EGFR, IRX6,
APCDD1L, MIR503HG, LGALS3, SHC1, TAP1, SPMIP5, VILL, ABHD16B, BRD2, SELENON, DENND5A, MAN2C1, MARCHF8, DNM1, CLCN2, PRKAR1A, MAPK8IP1, GDAP1, MIR146B, RWDD3, CD3G, PAK6, NDUFB11, C1orf115, IFNL4,
YIF1A, STON1-GTF2A1L, MGLL, SYCE1, ARHGAP19-SLIT1, DRC9, MYLK2, ELP4, EPN2-IT1, AHCTF1, CASTOR3P, AFDN-DT, TMEM147, RASSF4, CNGA4, ROM1, MGAT4A, KIAA0894, FBXO38, PTX4, CA5BP1, PLPPR2, DNAJB4, FMO6P, SHANK3,
NR1H3, SNORA41, B3GNT7, SEC22B, HAAO, EXOSC5, PTGDR2, ACP5, LRRN1, NFYA, WEE1, KIAA1328, ABHD16A, C2CD2L, ACSL5, RPL38, NFE2L1, CLTC, SUSD2, MCU, OPLAH, UNC5C, KCNG1, CAMK4, TMA7,
NAT9, MYOF, NDUFB7, DLL3, TEX10, ZEB2, TXLNG, SLC46A1, RINL, CAMTA1, AQP7, TENM4, LRRC42, ABTB1, BZW2, SLCO1A2, NFATC1, ISM2, SMOX, ABLIM3, GRK6, CTCFL, TMEM61, EPHA2, LINC00239,
WDR1, ADCY5, FEZ2, NT5C, CCR5, GDNF-AS1, MSANTD3, GSTM1, SYP, LOC100287632, C1QL2, NME9, STRADB, MST1, ACADSB, EFNA4, GRAMD1B, ENTREP3, ZNF670-ZNF695, RASA1, UBTD1, ERN2, ZC3H14, SLC34A3, PSMF1,
CD38, TOR2A, LOC283856, CHRNA9, AGAP3, YJU2, TMEM120A, APOC2, PCF11, PLD2, ANO10, DEGS2, ZNF691, ANKS3, SLC45A4, SF3A3, SRBD1, NSMCE1, PITPNM2, LOC400927, HEXIM2, CDIN1, GRB7, GSX2, PLEKHO2,
FNDC10, FNDC1, FOXP4, FUOM, EPHA3, LINC00469, AAMP, MIA3, KIAA2013, RIBC1, PRMT8, PCSK7, EHD1, RCAN1, CCDC77, DSC2, STX3, MIR514A1, CENPO, ATG9A, TMOD4, ZNF703, ATP13A3-DT, MYO3A, ITGB3,
AQP6, ENOX1, CPLX2, OR2A9P, HAS2-AS1, MED28, LAMC3, DBH, SPTBN2, AUTS2, GBF1, NSD2, MBD6, AEBP1, MIR34B, LRRC52, PPM1E, RPS6KL1, ABR, MIR449C, RSU1, RHPN1-AS1, NEK8, FNDC3B, CD6,
ITPKA, FRMPD2, USP5, NHERF2, ABHD8, INSC, B3GAT1-DT, TDRD10, TMPRSS6, PYGM, HECA, GJA4, MIR206, RBPJ, ITIH4, GBX2, IL2RG, ASPA, TMCO4, CHN2, PPIF, NME1, SPTB, DEFB124, TRAPPC6A,
GIMAP1-GIMAP5, CDKN1B, SPATA13, BCL7A, WIPF2, SF1, DNAI2, SLC25A25, SGSM2, SIRT3, DNAJA1, TMEM59L, CCNO, PARL, RNF223, TSC22D4, SNN, PRR19, METTL27, CAPN3, ATP6V1G1, COX5A, SLC34A1, SIRAL2, FGF5,
SNHG16, SMOC1, GKN1, KCTD19, ABCA8, VGLL2, ZCCHC12, NOP9, FMN2, TRABD2A, CFAP65, MIR4320, ATP5F1E, SMIM17, MPRIP, STAB1, LINC00477, DDRGK1, NFIX, TMEM38A, LLGL2, AMPD2, KRTAP5-AS1, HPX, MLANA,
TTC39A, LOC100506801, PCBP1, SPINT1, FAM187A, FBLN7, TMEM145, ZNF740, AIRE, KLF11, ADAT3, PCM1, TRIM41, KNDC1, ANKRD33B, MAP2K5, WSCD1, RPL36A-HNRNPH2, DMC1, PAPPA, SLAIN1, SLN, LINC00907, GNAI2, ERLN,
PRSS3P2, DERL3, RPS16P5, FGF21, PRSS56, MZT2B, NPPC, BNIP3L, SLC25A33, GOLGA2, ITGA8, ACSL6, AGPAT2, MIR3131, UNQ6494, ESPN, CCP110, CPNE2, CDKN1A, BPIFB1, CHD8, TOGARAM2, RBM45, CACNA2D3, PDZK1IP1,
THSD7B, PAPLN, RNASE1, LINS1, GLB1L2, SLC26A3, ACAD9, SOAT2, DMWD, ZNF683, SPRY1, IL9R, TFEB, TMC8, DNAAF9, RBM23, PEX16, RUSC2, LNX2, SDHAF2, AQP3, SAMD7, P2RX1, IL17RD, LOC285768,
LYPLA2, NOP2, SNORD103A, POU2F1, OXR1, ACTA2, GLRA4, IFI35, SLC29A3, TXNDC17, SORCS1, FLT4, CIAO2B, CRLF1, LDLRAD1, MFSD2B, DCAF16, SPRN, MKS1, GPR107, ZNF324, SFI1, ZBTB22, GSC2, BPTF,
SRMS, SLIT1, SLC9C2, KLHL3, IPO13, ADRA2A, SCARA5, LAS1L, C1QTNF7, UBALD2, AP4E1, ST7, SYT11, ZRANB2-AS1, LRRC23, HMBS, SNORA35, SLC68A1, RNU6-28P, HTR4, RGS11, KCNN2, SMAD1, NAMA, SMTNL2,
ZZEF1, MIR196A1, CASP8, DSCAM, SPTBN4, RAB11FIP4, MAGI2, CAT, LHX9, CASC3, TGFB2, ZMAT2, GLIS1, MIR2276, PPP2R3A, SLC12A4, SNORA15, CCDC88C, SFR1, MTMR11, CRACD, TEX11, RNF215, DLX5, MGRN1,
TRIM54, TIE1, VPS37A, OS9, GAPVD1, LOC284950, BCAP29, TEX41, IL6R, RNASE3, SPG11, GDF10, REM2, NRG1, MIR23AHG, PUM1, TYK2, IRF1, LASP1NB, FASN, NAV1, TAB1, LGR6, SH3PXD2A, MIR601,
CDKL5, LOC101059948, FHOD3, CXorf66, KCNMB1, TSC2, MCF2L2, SDSL, RSPO3, SDK1, ISYNA1, EPOR, PVT1, ZNF777, HOXC9, GPR19, COL4A3, MIR1266, PDHA1, RBFOX1, FAM149A, SLC22A7, JUP, WNK4, C13orf42,
NEIL3, NFAM1, SLC48A1, AIF1L, NCCRP1, MLX, GATD1, STRC, ADPRH, AP3D1, FOXN4, NT5DC4, LINGO1, LOC338963, MUC5B, CNTN4, RGL3, HK1, PHF19, APOOL, MIR130A, DUSP9, CHST13, COLGALT2, CAVIN3,
LRRC7, FAM131C, WDR81, NGF, SBK2, ANGPT4, TRPM5, RUVBL2, FGFR2, MSL3, CDC14B, MRPL28, PODN, LSM14B, SHOX2, RNF123, COL28A1, VASP, PORCN, ABHD4, ACACA, BARHL1, ADIG, UNC5CL, SRD5A3,
SMARCD3, CORO1C, CHAF1B, EIF1, TRAIP, ACAN, SH2B3, KRT75, POU3F2, LOC100129550, SIK1, KIRREL3, C1QL1, USF2, BAHD1, ZNF79, PIN1, TCP11, OGDHL, SMCHD1, LYN, LCLAT1, DBN1, CRIP3, FAM50A,
IL25, PALD1, TMSB15B, TP53TG5, SH2D4B, FAM151A, WDR53, SNX20, SLC50A1, SLC52A3, PLS1, PAX6-AS1, GFAP, TNFSF12, GABRB2, MIR34A, FGR, KAZN, POC1A, LOC285692, MIR595, GJB4, OTOS, MDFI, INHBE,
R3HDM2, TIMP3, C6orf132, DENND3, EFNA3, ADGRD2, TMEM131L, LOC642366, SLC22A23, RAMP1, DUSP13B, NAA10, SLC22A16, PADI4, SIPA1, MIR4471, DALRD3, EDEM3, LINGO4, MRPL54, MEOX2, WDFY4, SPEG, SLC22A6, PSMG3,
CPSF2, S100A9, NHSL3, ILKAP, CCDC157, KCNA2, ZC3H18, NYAP1, TEF, NGRN, MEG9, C3orf80, PRADC1, SDCBP2, CSF3, HRH1, ADPGK, RIPPLY2, FFAR2, RCAN3, PLA2G4B, NCAM1, NUMA1, ASB1, ELF5,
ENO1, SLC49A3, TNS1, UPK3A, ADORA2A-AS1, HMHB1, BORA, LMAN2L, PIK3R6, CNIH2, FLJ42351, AGPAT3, GRHL3, PAX8, SLC2A2, ALOX12B, MIR205HG, ST8SIA3, LINC00424, EGFLAM, DZIP3, CCDC47, ATP11B, ZC3H12A, B3GAT1,
UBE2E1, C8orf74, AQP9, ORM1, KIF19, PADI6, SEC14L6, RCE1, FXYD1, FHL1, SLC6A12, KIAA0753, CLIC5, KRT8, TCP11L1, MYRIP, TKTL2, NCAPD3, MIR1468, ZCWPW1, GEN1, NOS1AP, PKP4, NUS1, IL3,
CYP4V2, ST8SIA2, LIMS2, EPB41L4A, MCRIP1, TMED11P, MIR4498, PAIP1, LNPEP, USP14, PRORSD1P, MIR3183, LRP1B, AKAP12, MAML1, TCEA2, LINC00548, ACE, SLC16A3, NRG2, THNSL2, F3, MED24, CCK, KCNK3,
NKG7, TXNDC8, ILRUN, ANAPC16, POU6F2, ROGDI, ZNF593, TXNRD3, MPIG6B, CHGA, PNPLA2, MS4A12, GPR84, RGL1, SPOCK2, TMEM174, GLI1, ETFB, LHX6, TSPOAP1-AS1, TRAPPC1, ZDHHC5, SLC4A5, ETV2, SAXO5,
WDR97, LZTS2, SAMD12, CRK, SYT16, VAC14, SLMO2-ATP5E, EEF1AKMT3, PPIP5K2, WBP1L, FRMD4A, TTLL9, LMBR1L, PPIA, MPPED2, PARD3, ARMC5, FLJ21408, CBX4, GLIS3, FXYD7, MSLN, RARG, FRY, CCDC88B,
ZKSCAN5, UQCRQ, GSK3B, DAXX, ZMYND12, FAM193A, FLNC, GRIA2, HCCS, ARR3, TAOK2, NEURL2, PMP22, PCDH1, MAP2K3, LOC115110, TGFBR1, COPG2, TSNAXIP1, ATP5MJ, ECT2, PTGDS, GPR17, RAB37, TNNT3,
PSD4, RGR, ENGASE, DIRC3, NPY2R, TRNT1, PROCA1, LEP, THOC2, B4GALNT3, BCRP3, TTLL5, CDS2, NTPCR, FKBP4, NOTCH1, CNTN1, HERPUD1, LOC100128568, MTAP, GPRC5B, ACSBG1, PYGO2, CXCR1, MIR4492,
PDAP1, IGSF9B, ZDHHC13, PPP2R5D, MYO19, GUCY2EP, DIO2-AS1, MGAT5B, GRIK1-AS2, DDR1, SRI, TRAM2-AS1, TEAD1, RFX3, TMEM63A, ATP7A, PTPN6, ALAS1, MAPKAPK3, CRIP2, LENG8, TMC5, UNC79, RABGGTA, MEST,
PTMA, DUSP7, OXA1L, PROM2, SRP68, CASTOR2, DHX30, ADAMTS7, SHANK2, GPR157, MMP23B, TIMM29, SLC31A1, ANKDD1A, AP2A1, MIR3128, POLE, MAPK1IP1L, ATP5PO, DNAJC5, SAXO2, STARD13, DMTN, TBC1D10B, MIR153-2,
SLC38A8, BCL3, GADD45B, MT1HL1, LYST, CLK4, ARHGEF10L, GJA1, COL6A6, KCNMB3, POFUT1, CCDC13, SET, ST3GAL4, OPRL1, PRRT2, ARHGAP26-AS1, PAWR, UBXN11, ADAMTS5, TCF4, MIR1185-1, TENM1, LOC100631378, GTPBP4,
CFAP276, OVOL3, TNFRSF1B, SLC39A5, PLEKHA5, INSRR, MYOCD, GLI2, BCL6, RAX, NAV2, MIR5696, SCNN1G, UBA1, SAMD13, LOC200726, TAPBP, RRP7BP, SCD, TAL1, SLC25A22, NACA, LCN1, PSMC5, LOC388282,
IGF1R, SOCS2, RAD52, MIR3165, EPHB6, SYNGR3, LAMTOR2, THADA, TMEM14EP, OTUD7A, FLJ46066, CDK16, SHISA3, IFT122, C2orf66, HOXD11, MED29, ATRIP, DUSP29, RIOX2, UCK1, ERBB3, SORD, ACY3, MIR148A,
TYROBP, RMDN2, LBH, KRTAP23-1, SPATA8, NSUN4, MAGED2, C1orf220, LOC100505918, PARP14, MRAP, PCSK1N, PRSS22, TMEM216, TM2D3, DPH1, PTPRE, SBNO2, RAB13, LDLRAP1, FGD2, HES1, PLEKHG2, HSD3B7, NXF3,
FER1L4, LY6H, PRPF38A, NFKBIB, ZNF213, PDPN, SLC11A2, TLL2, UPP2, VMA12, TLR2, ZCWPW2, ATP6V0C, PPARGC1A, MIR101-2, PPP1R14A, STC2, SPATA32, OAF, CTNND2, MIMS2, ZAP70, MYO1G, HOXA11, ARPC5L,
ADIRF, LIPE, IL16, CMTM7, ZNF469, PSORS1C1, PRR16, ST6GALNAC5, AKAP9, LAMB2, DOLPP1, RASD2, SMG7, VARS1, DCST1, SRPK3, CLTCL1, ERFE, NKX2-8, TEX28, TM9SF2, DUSP14, ZBTB11-AS1, MYBPC3, NAALADL1,
SKP2, CEP164, MIR378D2, ARFGAP2, BCL2L15, CYP1A2, DNAJC22, AKAIN1, PLCG1, FOXO1, CLDN20, DECR1, CTTNBP2NL, LYPD6, AACS, IGHE, ILDR2, CCDC13-AS1, TFAP2D, EMC10, TMED1, OTC, HSP90AB1, LRRN3, ATG16L2,
MIR660, KIRREL1, JPH4, GMPR, MAP1LC3C, AGXT, FBH1, PHC2, RNLS, HAUS7, LOC100505978, SPOPL, IFT27, MSH5-SAPCD1, ALDH1L1, MIR548F3, PSTPIP1, SOD3, CR2, LOC100287944, CREB3L1, INIP, EWSR1, MYD88, TRIB1,
CLCN5, CAPN11, AMD1, INAVA, DCDC1, IFIT2, GPR3, GRAMD2B, SLC32A1, CD4, PELI1, BLMH, LEMD1-AS1, CIAO2A, LINC00926, SETD1B, SNX1, LINC00208, LPIN3, SLC25A37, EFCAB6, PRPH, BEND4, SSH1, ZNF212,
FOS, SBSN, MTM1, ATP10D, ITGA6, CPED1, CHRD, USP1, IDH3A, MIR634, ATP6V0B, CARD14, FAM110B, TACC2, IL17RE, KCTD17, ANKRD54, CACNA1C, GTPBP3, DLL4, NCR1, PREB, CACNA1G-AS1, GLTP, CLCNKB,
PEPD, LOC643339, EMX2, CEP68, CIMAP1C, TRHDE, DOK5, SMAD4, SEMA4G, PACSIN3, PLA2G4F, SLC6A6, PER2, H19, MIR3127, SDF2, MIR3529, FAM107A, NFATC4, MXD1, FLJ12825, COL6A5, USP28, BANP, C1QB,
C12orf76, HEXA, ZNF462, MIER1, FOXA2, APLNR, PDK2, LOC642852, RALBP1, GLRX, AKAP11, PPAN, HILPDA, CPEB2, CES5A, COL3A1, DOCK2, CLU, AP5M1, VAPB, CDK5RAP2, GTF3C4, CUEDC1, MXRA7, MIR548AX,
SCUBE3, TLE2, MIR3177, GSTM2, CRYBB3, AHCY, FOXN1, CAPN5, CASP9, MAP3K15, BTD, ADAMTS13, ACVRL1, HMCN1, SMLR1, PLB1, POLD4, SLC25A28, HS2ST1, LANCL2, KRT18, SORBS3, PHRF1, NTSR1, GRK5,
SLC2A4, GPR162, ADPRS, DCTN1, MEN1, DDX42, ALYREF, BTNL9, PHLDB1, GNB2, SIGIRR, FIBCD1, HOXC6, KLHL18, TEX26-AS1, FOXM1, THAP8, MAMLD1, CHRNA2, PRRT4, SNORA70C, DYNC2I2, RBM11, MIR5010, MIF,
SYNGR1, SUFU, SLC2A1, ADM2, CCND3, NMNAT2, FRRS1L, TMEM132A, DELE1, CCDC200, EXOC5, RHOQ, PYGL, SPECC1, FDXR, METTL22, DEF8, TANGO2, GALNT14, CACNB3, AQP1, DYRK1B, HDGF, ZSCAN30, MKNK1,
ADH1B, SCAMP2, GPN1, ST3GAL6, OTUD6B, PTP4A3, CAPSL, F12, RABAC1, SLC6A2, EED, CR1, MYH16, FBXL22, RCOR1, TMCC2, GPR183, CASZ1, MARK2, PRR5, SEC11C, TULP1, CHRNA3, SPHK2, SUGT1,
LST1, TSPAN15, MAP7, BDNF-AS, LINC03040, GPT, SGPL1, ARHGAP9, LOC286114, CUL5, MBTPS2, MYO9B, FBF1, L3MBTL1, DESI2, MIR1205, MIR3678, VPS50, ENO3, LPL, MXI1, CACNA1D, HDAC3, HNRNPH2, PTCH1,
AKAP8L, PLXDC2, EFS, HAND1, TAP2, TOX2, YWHAH, KREMEN2, ARHGEF10, PRRC2B, HAS3, PLXNB1, SNORD54, RUNDC1, RGS3, KLHDC8B, DLG2, CFAP141, CD200, ANKRD52, CCDC180, OSGEP, DSP, JAG1, MAP3K13,
PRRG3, XYLB, MAPRE3, MAP2K6, KCNJ15, PROK1, CNTLN, SEC61A1, SAMD15, B3GNT5, TRH, MAP2, HIPK1, CD300LB, SLC4A2, DIO2, CATSPERT, COL19A1, SORBS2, TEKT1, TMEM164, TNKS2, WDR43, CNTNAP2, ADCY4,
SNX21, BACE1, NPRL3, NIBAN1, FBXO36, VANGL2, ALDH1L1-AS1, MFAP3, MCMDC2, FLRT3, CTRB2, ZNF75A, PAICS, MIR1-1, TOM1, CFAP298, RBP4, MAP4K4, UNC5D, PDGFRA, AGRP, VAMP8, NXPH4, MVB12B, LBX2-AS1,
LINC00900, POU4F3, EXOSC9, TAGLN, HCG22, TNP1, CEP85, NECAB2, SLC40A1, PTPRA, DEPDC5, LINC00269, CDC42EP3, BTBD3, HECW1, SH2D7, RUBCN, PRKCH, OPN1SW, MRRF, ITGAM, POU4F2, LOC100507424, BEAN1, NOAZFP,
VWA5B1, ENG, MAST3, ZNF638, GTSE1, SLC52A2, WDR25, CKB, PCNX2, CELF3, VASN, TGS1, LOC554174, PPP1R16B, PHF20L1, GRIK5, GALNT17, ZCCHC7, ADARB2, EMC2, CCR10, KIAA1217, BRD4, UBN1, MIR4299,
OSBP2, CXCL11, RIMS4, SERPINA3, MIR4721, YIPF7, DAPK3, MIR1228, MPG, GSN, LOC388849, CPA4, KRTAP17-1, TRIML2, CHD3, LOC606724, LCN6, RCOR3, PHKA2, DHRS11, RGS7BP, GGA1, PPP2R1B, CYP24A1, MIR611,
GPRC5A, RNU6ATAC, SWINGN, WASF2, ARHGEF7, OLFML1, POC5, FGFR1, LINC02875, SOX8, MIR3141, CCKBR, GMDS, C1orf21, EGR1, CTNNB1, PHETA2, MAP4, ELAC2, DES, BRF1, HIKESHI, ZNF337, SLC2A8, FOXS1,
DHX33, RNU6-31P, SLC2A4RG, SIL1, MAPK3, FZD1, GRM4, NR4A1, CRYGN, PLA2G2F, AIFM2, SLC12A2, NCSTN, CD79A, ARMCX4, LMTK2, KCTD5, CRYZ, CLCN1, PTK6, NUTF2, PSAP, CAMK2B, HYAL1, KCNAB2,
NPAS4, TOR3A, SFT2D2, REEP4, POU2F3, RAB39A, C19orf53, GDPD2, SDCBP2-AS1, CD9, MIR2116, FAM199X, MYB, BMAL2, RELT, SRSF7, AKAP13, NFKB2, ADISSP, TULP3, ALOX5AP, IGDCC3, CDHR1, SPATA18, CPSF3,
TMEM95, SYPL2, WWC1, EGFL7, ERP29, AKAP1, TEK, DOK7, SYT7, YBEY
